KNS81
Homo sapiens, Harmonizome dataset Achilles Cell Line Gene Essentiality Profiles

cell line derived from central nervous system (Cancer Cell Line Encyclopedia)

Set type: cell line
Association: gene-cell line associations by sensitivity of cell line to gene knockdown
Measurement: relative cell proliferation

Increased fitness (325):
IDH3G, ARHGEF4, MARK3, RECQL4, ST8SIA6, PDE9A, GBX2, PHACTR3, SIRT4, MYBL1, GCH1, HSPA4, PTPRN2, GJA4, RTRAF, ADAM23, ZNF711, PSMD14, CNOT7, TIRAP, GPR174, DHX30, POLL, RALBP1, SEC24B,
SEC23B, SMPDL3A, U2AF1, PCDHA11, OLIG3, NAPA, IKZF4, THBS1, PPFIBP1, CAD, PCDHA2, C1RL, NLRP3, HELLS, SAP30L, ANPEP, CITED2, EIF2B1, CCL21, HDAC8, PPARGC1B, NEDD4, ZC3HAV1, RYK, ECI2,
RBM10, USP32, ERH, ZNF805, NAPG, TSPOAP1, LRFN1, SRP19, KCNJ4, NOS2, PSMD7, PXK, PSMD11, PARP12, ATF7, GNA14, ZNF460, SYT13, CLK1, TXNDC8, HNRNPR, CLK2P1, RANBP2, LMBR1, ATP11A,
NCAN, ZNF529, H1-2, ARHGEF3, GAB1, SLC2A3, CCNT1, TENT4A, ROGDI, LMO4, GUSBP4, CACNA2D4, GUSBP1, NAT10, ZNF773, AFP, DGKQ, FGF22, GPR35, POP5, SLC7A10, SET, PHLPP1, ELMO2, FOXL2,
IL3RA, PPRC1, SLC35E2B, POLA1, KRTAP5-2, ACBD3, ADAMTS13, MYCBP2, ZNF322P1, CLDN18, NDUFA11, TAF13, ZNF362, CNGA3, MPG, CHN2, TCL1A, MYO18A, PRKAB2, UBA3, PHKB, GAPDH, NT5C2, PCDHGC3, WNK1,
HSD17B11, SLC1A7, CPA4, HCN3, ELAC2, SFPQ, CAMKV, MAP2K3, ERCC2, MTHFD1, CDK10, HTR1D, CHAF1A, UGT2A1, ENPP5, AGAP2, SNRNP200, PKD2L2, CLDN8, ARRB1, USP17L1, PCDHA4, RPA3, PRICKLE4, MED12,
SFN, HES4, MTA1, PARP10, ADI1, ZNF322, ATP5F1D, SLC19A2, RBBP4, KAT5, ITPK1, DDX19B, WNT2B, ADAM21, ZKSCAN4, TFAP2C, CACNG2, MS4A2, PLPPR2, SEPTIN3, MAP2K4, PMM1, KAT7, AIF1L, U2AF2,
ADGRF5, AQP12A, RPP38, EFHC1, CPSF1, CAND1, SERPINA4, RXRB, TXNDC15, FZD9, GARS1, SPCS2, HIBADH, BACH1, SP3, CLK2, NAA25, PEBP4, TAOK1, IL13, RUVBL2, STX1B, RPS27A, CDK9, COQ8A,
CDK2, OR1B1, USP17L3, HERC1, SP5, SHC4, PSEN1, PGD, FLNB, COPS2, COX4I1, GGPS1, VHL, OGDH, RFC4, LY75-CD302, BCL9L, ACSL3, BCL2L10, PLXND1, FLT3, ICAM5, TMEM9, ZBTB17, PSMC3,
DGKA, UGT2B28, PRPF38B, KCNJ9, PRMT1, ZBTB22, SCNN1G, GJA9-MYCBP, ZFR, TTK, SUGT1, ACOT2, POLR2E, CASP7, GFOD1, TAF3, USP9X, DPYD, DDX6, OR13A1, TRIM48, RAB31, USP40, ANP32B, EPHA7,
QRFPR, PRKG1, PARP14, ZNF197, RWDD2A, RNF145, CABP4, NPTX2, ERCC1, PPM1G, STK32C, ADORA1, G3BP1, TRPV6, RAB43, DKC1, DLAT, TTLL1, GAP43, RNF20, SGPP2, CXCL11, EIF3I, CD151, MAP3K15,
PSMD13, RBM22, TMEM94, SOD1, MBNL1, CACNA1F, UBB, EWSR1, TMEM130, GPS1, ACACB, TAF8, ZNF788P, H2AC6, PPP4R1, PGM3, SLC5A3, MERTK, ZNF571, PTGR2, NMRAL1, TSHZ3, PPP2R2D, CRX, ZNF107,
PHB1, UBE2F-SCLY, ARID3A, TPST2, PSMD3, FOXB1, DDHD2, RBMS1, BRD2, FCER1A, TAF2, DFFA, TIMM8A, YWHAZ, S100A7A, RHOQ, ARSB, ESM1, TNPO3, SRRT, NCOR1, CD96, PSMC4, GTF3C4, CSF3

Decreased fitness (266):
SRSF4, RFX1, ST3GAL5, CALML5, SLC71A2, SPR, UBL3, RPS6KC1, BATF2, MYO3A, KCNH3, NANP, CNBP, SLC16A1, TMEM14A, USO1, GIPR, POU3F4, ADA2, IGFBP6, AVIL, HACL1, LILRB1, CDH13, CYP8B1,
ZNF35, CDK6, HLA-DQB2, GDF11, KRT75, SLC39A12, RAX2, TRUB2, STK35, HTR4, ALS2CL, HSDL1, MDH1, SNRPA, SNTB1, TIMP3, CBX6, GLUD2, ZNF525, HIBCH, CNGA1, SNU13, UTRN, ZNF358, ARHGDIB,
POMGNT1, COL13A1, ACSM1, IL21, SERPINB12, AKT3, SMPD1, DDX50, FOXP2, HSD17B2, TWF1, CNTRL, F9, ZNF714, TMED10, BAZ2B, UIMC1, CBX7, HESX1, KDR, PDIK1L, AGAP6, RBP2, MNX1, PLXNA1,
GIMAP4, PRKG2, CRP, TSTD2, RAP2A, RASA2, SGPL1, HMGB2, HNRNPA2B1, TAAR6, ALDH7A1, NID1, CASK, HABP2, NQO1, ZBTB26, ATR, HK3, SYT4, CD300C, ZNF154, IL17A, PDE6D, DNAJC12, RABIF,
RCN1, FXYD1, ZNF37A, ERI1, PDE11A, ANAPC2, TRAF1, ZNF230, GNS, RNH1, AOX1, ABCA5, AGPS, NCBP3, ITGB3BP, NFX1, ALDOC, H1-8, CES1, ARHGEF25, SLC25A4, REG1B, EMSY, IDH1, POU4F3,
COMT, WDSUB1, DKK3, SLC26A3, MIS18BP1, ADAMTS3, OR3A2, SAG, REG3A, XPOT, ARPC5, RSPO3, BAG2, HSP90B1, NDUFA8, MKRN1, OR10A2, EPHA4, ELOC, GJA1, LYRM2, CDC25B, BMP6, SENP3, PDE3A,
GRK4, DTX2, PRKAR1A, ALDH8A1, SDHC, P2RY13, WT1, NR3C2, ATRX, ATP6V0E2, CST4, YES1, PLAAT1, H3C11, PCDHB10, MSANTD2, PPP1R14C, CHRM4, KRT8, MDM4, ZNF347, TAF1A, EPS8, TCERG1L, PRDM7,
NDUFB7, OGFOD1, B3GNT2, CSNK1G3, MAPK13, GNPTAB, MORF4L1, GNA13, QDPR, PLCH1, ZNF117, RHOB, S1PR2, TPSD1, VRK3, ZCCHC9, KRT79, NLN, LYPLA1, NELL2, DPF2, MBD2, PPIL1, PPP1R1A, CEACAM3,
PDSS1, STX6, RPRD1A, TNKS, TAS2R20, HS3ST5, POU2AF1, PPFIA1, IRAG2, COX7C, PIP5KL1, ZFAND3, ATF6, IPMK, ZNF521, EML2, CDH5, GK, DDX24, EPX, ATF7IP2, C8G, CLASP1, SUOX, SLC10A1,
EMX2, TSC22D3, F2, NEFL, PLK3, ACSL4, RABL3, PPP1R3A, LOC100506859, ZBTB24, MYH7, RAB36, SYT7, EGR1, HSD3BP4, SLC25A13, ATCAY, PPM1D, HDAC10, CDA, RAD23A, AIPL1, CCND3, ZNF91, RUNDC3A,
KCNV1, COX10, EFHB, HS6ST1, LILRA2, ADCYAP1R1, SLC4A9, TWNK, NAALAD2, EPHA5, RAB19, AKAP9, CD4, AIFM3, AADAT, MTHFD2
